microRNA set: PPP1R9B
Species: Homo sapiens
Database: miEAA, NPInter mature

microRNAs (23):
hsa-miR-608, hsa-miR-152-3p, hsa-miR-2110, hsa-miR-4271, hsa-miR-491-3p, hsa-miR-204-5p, hsa-miR-148a-3p, hsa-miR-3179, hsa-miR-539-5p, hsa-miR-1197, hsa-miR-4287, hsa-miR-3144-3p, hsa-miR-429, hsa-miR-211-5p, hsa-miR-148b-3p, hsa-miR-3202, hsa-miR-200c-3p, hsa-miR-92a-2-5p, hsa-miR-1224-3p, hsa-miR-200b-3p, hsa-miR-205-3p, hsa-miR-939-5p, hsa-miR-138-2-3p
